# RHOXF1 (Rhox homeobox family member 1)

Organism: Homo sapiens
Source: ChEA3 tissue library, innate immunity
Content: genes co-expressed with the factor in samples of this tissue

Co-expressed genes (300):
PABPN1L, SLC4A3, SIK1, LDLRAD2, TSPOAP1, MKNK2, RP11-666O2.4, RP11-271K11.1, IL11RA, TAMALIN, RAVER2, CCDC188, BHLHE40, RP11-395B20.2, KLF4, ARL4C, LTK, ERMN, KRT17P1, CH507-42P11.8, CAPN6, TMEM132E, CCL27, PER1, MSLN,
WDFY2, NRARP, FLT3, FIGNL2, RP11-166O4.4, RAP1GAP2, MYO15B, FBXO41, MAP4K1, AVPR1B, RASGRP2, CXCR4, PRDX3P1, CBFA2T3, PACS2, GALR2, MNT, RBM38, SEPTIN6, IRF2BP2, FBXW4P1, NRADDP, TCEA3, TRAK1, INPP4A,
RP11-158M2.6, RP11-18B3.3, MCL1, CCDC146, ADAMTS7P3, ABCA2, NKTR, CCDC85C, ATP5MC1P1, NR5A1, AC087499.5, KAT2A, EIF2AK4, FOSB, UPK3A, AHSA2P, RBM39, NR4A2, SRSF8, RP11-670N15.2, RP11-534L6.3, GZF1, AFF3, CTD-2015B23.2, HMGB3P11,
ASS1P9, LCNL1, TARBP1, CLK1, JUND, MTND4P15, CLEC2L, CEP131, SH3BP4, RP1-66H9.1, MTERF2, ODAD2P1, MSL2, MAGEC3, CCDC6, KCNK17, CEP164, NUP210, SMARCA2, PATE3, CARMIL2, CROCC, TOP1MT, MAPK8IP3, AVPR2,
PPM1J, ZFP36, SLC24A4, AC125232.1, ING1, RP13-228J13.6, SRSF5, RP1-95L4.2, HAPSTR1, KCNK10, CDKN2D, BRF1, MMRN1, TLR3, ARID1B, HMGN1P3, VASN, ARL13A, BCL7A, PRKACG, CRYGEP, RUNX2, PHACTR1, RP11-613F22.6, ZDHHC17,
ZNF362, ARGLU1, HERPUD1, PROC, SLC13A2, PBX2, FHIP1A, IRF8, HSPE1P18, ZXDB, SPNS3, MTCO3P44, USP43, RP11-379K17.9, RBM17P1, CTC-394G3.2, OFD1, MST1P2, DIPK2A, SCARF2, CCDC14, NAA40, GNG7, RGS7, GABBR1,
NAPSB, KCNC3, TRIM44, MAML3, RASGEF1A, RIIAD1, PJVK, CCNL1, H1-10, ADAM33, EPHB1, COL6A4P2, BTAF1, CAMK2G, RP11-1348G14.6, HSPA12B, ZNF512B, AC007386.3, SULF2, TMEM8B, MTND4P16, PRMT2IP, SIGLEC6, RPL32P1, BCLAF1,
CCDC88B, DNHD1, CPNE3, SPOCK2, R3HDM2, HDAC9, C1QTNF3, IL18R1, RP11-437B10.1, RP11-175G14.2, AIFM3, ENHO, GRIP1, RP11-700P18.2, FAM53B, PTH1R, MTMR1, RAB11FIP1, PAX2, HNRNPA1L2, SLC12A9, HPS4, HNRNPA0, PCNT, SUGP2,
PKD1P1, CCSER1, UNC119, CIMIP6, RNF138, HSPE1P26, RAB39B, JMJD1C, RPS6KA4, SPEF1, SRSF6, RBM6, RP13-228J13.8, SIRAL2, RP11-377K22.2, PDE4D, HNRNPUL1, YPEL1, RAB11FIP4, SETD2, SLC25A36, MTA1, RP1-127L4.10, FBXW7, NLRP1,
NR4A1, PLXNA4, TTBK2, WDFY4, RELT, RP4-592A1.4, SF1, PDPK2P, HEATR5B, RNASE11, CICP19, MPRIP, ELOCP19, HIP1, LDLRAD4, ADORA1, BCR, GRAMD1B, PNISR, ZNF783, SREK1, EEF1A1, PLCXD2, NBPF14, RP11-290L1.4,
MRPL42P3, THAP12P2, HNRNPH1, NSMF, RP11-1252D15.1, CCDC92B, TSEN54, CSPG4P10, ANO8, AXL, CTD-2010I16.1, FAM117B, HNRNPA1P49, NSD1, ANP32A, GSTM2, GRIN1, LTB4R2, RP11-496H1.1, NSUN5P1, ADD1, NOP53, BTBD2, DMTF1, LRRC37A4P,
ITGA7, ARHGAP32, HLA-DPB2, MATCAP1, PHC3, SECISBP2, NLRP4, RAI1, TUBGCP6, SLC71A3P, TRABD, AC018867.1, RP11-629B11.4, AP002381.2, H3-3B, GOLGA8B, ZFP64P1, DIP2A, BCRP1, CYP2C8, AC087163.2, AC008984.6, IQCE, RP11-240E2.2, GSE1
